# Emerin complex 25

Organism: Homo sapiens
Source: Harmonizome dataset CORUM Protein Complexes
Set type: protein complex
Association: protein-protein complex associations from curated complexes
Measurement: association by literature curation

Genes (16):
ACTB, BANF1, BCCIP, CDC37, EMD, G3BP1, HNRNPK, LMNB1, LSM2, LSM8, SAP130, SNRPD1, SSB, YWHAB, YWHAE, ZRANB2

Link: http://mips.helmholtz-muenchen.de/genre/proj/corum/complexdetails.html?id=5613
